PMC3104248__F3
Homo sapiens, Harmonizome dataset PFOCR Pathway Figure Associations 2024

Signaling molecules implicated in epilepsy (see the text for the detail) (Pathway Figure Optical Character Recognition, )

Study: PMC3104248
Link: https://pfocr.wikipathways.org/figures/PMC3104248__F3.html
Set type: pathway
Association: protein-pathway associations extracted from figures in published literature
Measurement: association by literature curation

Genes (15):
- BAD (BCL2 associated agonist of cell death)
- BID (BH3 interacting domain death agonist)
- CCND1 (cyclin D1)
- CDK1 (cyclin dependent kinase 1)
- CDK2 (cyclin dependent kinase 2)
- EIF4B (eukaryotic translation initiation factor 4B)
- FOXO1 (forkhead box O1)
- IRS1 (insulin receptor substrate 1)
- MDM2 (MDM2 proto-oncogene)
- PDCD4 (programmed cell death 4)
- PIM1 (Pim-1 proto-oncogene, serine/threonine kinase)
- PKD1 (polycystin 1, transient receptor potential channel interacting)
- RHEB (Ras homolog, mTORC1 binding)
- TSC1 (TSC complex subunit 1)
- TSC2 (TSC complex subunit 2)
